# PMC5835092 F4

Organism: Homo sapiens
Source: Enrichr library PFOCR Pathways 2023
Set type: genes read from a pathway figure of a published paper
Resource: https://pfocr.wikipathways.org/

Genes (12):
CASP3, COPS5, GSK3B, HIF1A, JUN, PARP1, RELA, S100A8, STAT1, STAT3, TNF, TYK2

Study: PMC5835092
